PMC10530547__F3
Homo sapiens, Harmonizome dataset PFOCR Pathway Figure Associations 2024

Transcription Factor Zbtb20 as a Regulator of Malignancy and Its Practical Applications (Pathway Figure Optical Character Recognition, )

Study: PMC10530547
Link: https://pfocr.wikipathways.org/figures/PMC10530547__F3.html
Set type: pathway
Association: protein-pathway associations extracted from figures in published literature
Measurement: association by literature curation

Genes (9):
- AFP (alpha fetoprotein)
- CCND1 (cyclin D1)
- CTNNB1 (catenin beta 1)
- CUX1 (cut like homeobox 1)
- EGFR (epidermal growth factor receptor)
- MMP2 (matrix metallopeptidase 2)
- MMP9 (matrix metallopeptidase 9)
- PPARG (peroxisome proliferator activated receptor gamma)
- ZBTB20 (zinc finger and BTB domain containing 20)
